microRNA set: MAP3K14-AS1
Species: Homo sapiens
Database: miEAA, NPInter precursor

microRNAs (2):
- hsa-mir-206
- hsa-mir-30c-1
